# LOC730101

Organism: Homo sapiens
Source: miEAA, NPInter mature

microRNAs (6):
hsa-miR-1251-5p hsa-miR-151a-3p hsa-miR-34c-5p hsa-miR-410-3p hsa-miR-493-5p hsa-miR-9-5p
